vincamine
Homo sapiens, Probes & Drugs

Targets (5):
- CHRM1 (cholinergic receptor muscarinic 1): neutral; biochemical pActivity 4.8
- CHRM2 (cholinergic receptor muscarinic 2): neutral; biochemical pActivity 5.1
- CHRM3 (cholinergic receptor muscarinic 3): neutral; biochemical pActivity 5.7
- CHRM4 (cholinergic receptor muscarinic 4): allosteric modulator; biochemical pActivity 4.2
- KCNH2 (potassium voltage-gated channel subfamily H member 2): biochemical pActivity 6.34
